PMC9538974-JCB 202111137 TableS3.xlsx-AD16 EX527 Down Genes GO BP-Unnamed 65
Homo sapiens, Enrichr library Rummagene signatures

Study: PMC9538974
Set type: gene sets mined from supplementary tables of open-access papers
Resource: https://rummagene.com/

Labelled down (16):
SERPINF1, COL16A1, BBS4, SESN1, HMOX1, DLX5, CCDC80, THEM4, GPR173, KLF10, HDAC1, JAG1, HTRA3, ADAMTS12, FZD4, BPNT1
